spondyloperipheral dysplasia
Danio rerio, Alliance of Genome Resources disease annotations

An osteochondrodysplasia characterized by platyspondyly, brachydactyly type E changes, bilateral short ulnae, and mild short stature that has material basis in heterozygous mutation in the COL2A1 gene on chromosome 12q13.11.

Identifier: DOID:0112195
Synonyms: familial spondyloepiphyseal dysplasia; spondyloperipheral dysplasia, short ulna; spondyloperipheral dysplasia-short ulna syndrome; spondyloperipheral dysplasia with short ulna
Parent terms: is a autosomal dominant disease; is a osteochondrodysplasia
Evidence codes: IEA electronic annotation

Associated genes (2):
- col2a1a (collagen, type II, alpha 1a): implicated via orthology, IEA based on COL2A1 (Hsa)
- col2a1b (collagen, type II, alpha 1b): implicated via orthology, IEA based on COL2A1 (Hsa)
